Transcription factor: ZNF25 (zinc finger protein 25)
Species: Homo sapiens
Database: ChEA3 tissue library, innate immunity
Content: genes co-expressed with the factor in samples of this tissue

Co-expressed genes (300):
SPAST, SCAMP1, TTC3, TCAF1, CASK, DCX, PPFIA2, RAB3C, CHL1, B3GALNT1, CTNND2, ARHGAP21, GNG2, CASD1, KIF3A, EBF2, EGLN1, QKI, TMOD2, ZNF354C, DPYSL3, FNBP1L, PIP4K2B, HSDL1, SLC17A6,
TMEM178B, EBF3, ZIC1, NAPB, NEUROD6, PAK3, KIF5C, PKIA, RUNX1T1, KIAA0408, LNPK, NRXN1, IRX2, RBFOX2, STOX2, MAP2, CXADR, USP22, TUB, TMEM35A, AKT3, MAP6, GRIA2, NREP, SOX11,
CACNA2D1, KIF21A, CNTN1, ANK2, CSRNP3, RP11-382A20.3, ADGRB3, ROBO2, RBFOX1, ELAVL4, SYT13, SPIN1, TMEFF1, SEMA6A, DLG2, REEP1, TUBB2B, NMNAT2, ACBD5, PFN2, CD24, AGAP1, PJA2, RP3-403A15.5, PAK5,
TRIM2, MAPK10, PNMA2, NOVA1, RGS8, NOL4, PRR36, ST8SIA2, GRIA4, POU4F1, HTATSF1, DCLK1, POU3F2, ARHGAP35, SOBP, NSG2, RCOR2, DCLK2, NADK2, KIAA1549L, PTPRD, RGMB, ASXL3, SNAP91, CADPS,
NFIA, PLCH1, GRIA3, ADCY1, NDFIP1, DDAH1, NPAS3, EN1, GPM6A, MBOAT2, KIF5A, CRMP1, MAGI1, FBXO11, FGF11, POU3F3, ENO2, SLC35F1, SOX9, PGAP4, NCAN, ELAVL2, DHX40, FEZ1, VANGL2,
GPM6B, PJA1, SERTAD4, MORN4, RAB6B, CASTOR3P, SEPTIN3, SCN3B, DPP10, IRX1, KCNQ2, NUDT3, GRIA1, SIX2, SYT1, KIF26B, PEG3, GOLGA2P10, FLRT3, ANKRD50, SCN3A, NAP1L3, BBS2, ABI2, MN1,
MSL1, MYT1L, CDH2, CLVS2, KAZN, NUDT11, SORBS1, FAM171A1, PCP4L1, KIAA1549, MAP9, DYNC1LI2, LRATD1, POU3F4, RFX4, NBEA, PPP1R3C, CTNNA2, KLC1, ZSWIM5, NEO1, BNIP3, FIBIN, ZNF536, ARFGEF3,
GRIN2B, NTM, MTX3, MAGI3, RCN2, ZMYND11, ZNF606, IL17RD, ZIC2, CLASP2, CLCN3, KLHDC8A, DACH1, SYT4, UNC5D, UNC13A, DIRAS1, PPP2R2B, ADCYAP1, PAFAH1B1, SPTBN1, STMN2, TMEM132C, MEGF10, CBX1,
WNT3, NR3C2, CPLX2, STK39, TMCC1, BSN, DZIP1, SCHIP1, CNTN4, PAM, KIF3C, SYT11, GNAO1, LRRC7, PSD2, KLF7, SCD5, GAB1, PGAP1, EPB41L4B, SCN2A, THSD7A, NSD3, DPYSL5, NRG3,
SLC30A9, SLAIN1, LMTK3, EFNB3, FHOD3, TFAP2B, MTURN, KIF1B, AKAP6, RUFY3, NDRG4, INA, ROBO1, AUTS2, WASF3, ADGRL3, SDK1, WNT7A, DZIP3, PPP1R9A, FAT3, ZIC3, TRIM9, MYH10, PLPPR1,
WNK3, SEZ6L, SLC16A14, MAPT, MAST1, ATAD1, PHYHIPL, CNR1, CPE, MAP1B, PCDHGB7, NOVA2, NYAP1, MXI1, PAX3, MYEF2, ADGRL2, SERINC1, SLC4A4, JPH4, PEG10, CCDC184, CCDC112, NLGN1, NCAM2,
PTN, CACHD1, RSBN1, PDZRN3, CNN3, SV2A, FER, FRRS1L, CRB2, TMEM47, PLPPR4, ATRX, GSK3B, ZNF711, MCF2L, PARD3B, ARK2C, HMGN1, RAB9B, ADCYAP1R1, SCOC, ELMOD1, GPRASP1, LMX1B, SOX1
